Organism: Homo sapiens
Source: Harmonizome
Proteins glycosylated by saccharide ligands from glycosylation site citations

## G33608TH
Genes: LTF

## G80586MF
Genes: CFI

## G90202LF
Genes: ORM2

## G95658PH
Genes: PROC

## G65449BO
Genes: UMOD

## G79394LC
Genes: EGFR

## G85282JO
Genes: ACE2, JCHAIN

## G99897FQ
Genes: CGA, CGB3

## G26935KA
Genes: UMOD

## G49018RC
Genes: IGHA2, JCHAIN

## G11457RF
Genes: ACE2, CGA, CGB3, GP1BA, SPN, ZP3

## G49345XT
Genes: MMP1

## G53193KA
Genes: UMOD

## G01120GS
Genes: EGFR

## G26076FX
Genes: PLAT

## G43346PX
Genes: CGA, CGB3, PROC

## G44346CQ
Genes: EGFR

## G69031IF
Genes: CD109

## G90542MP
Genes: UMOD

## G99074EO
Genes: ACE2, ITGA5, ITGB1

## G19958IL
Genes: F3

## G44331JI
Genes: A2M

## G49632WD
Genes: IFNA2, TFPI, TFRC

## G20631AT
Genes: PLXNC1

## G68892PJ
Genes: EPO

## G15363AF
Genes: KLK3

## G63110FE
Genes: ITIH2, MUC1, MUC5AC, MUC5B

## G47871MN
Genes: MMP1

## G03706EO
Genes: PLG

## G90448RI
Genes: EPO, NAGA


Collection: GlyGen Glycosylated Proteins
